Medulloblastoma with extensive nodularity ORPHA:251858
Homo sapiens, Enrichr library Orphanet Augmented 2021

Set type: genes associated with a disease
Resource: http://www.orphadata.org/

Genes (101):
ANKRD52, ARHGDIA, ATN1, ATP13A1, ATP6V0C, ATXN2L, BAG6, BAHD1, BCL9L, BCORL1, BICRA, CARM1, CCDC97, CHERP, CHST14, CIC, CIZ1, CNOT3, CPSF1, CRTC1, CRTC2, CTDNEP1, DLGAP4, DVL3, EEFSEC,
ENTREP3, FOXP4, GIT1, GSK3A, GYS1, KMT2B, LDB1, LRFN3, MAML1, MAP1S, MAP7D1, MAPK7, MARK4, MBD6, MED12, MED25, MEN1, MLLT1, MOSPD3, MTA1, MYPOP, NCOR2, PCNX3, PIAS3, PIP5K1C,
PLBD2, POLR2A, POM121C, PRKACA, PRKCSH, PRR12, PRR14, PSKH1, PTPN23, RAB11B, RAVER1, REXO1, RFX1, RIPOR1, SAP130, SCAF1, SELENON, SETD1A, SETD1B, SF3A1, SF3A2, SIN3B, SKI, SLC38A12, SLC9A1,
SORBS3, SP2, SUFU, TAB1, TBC1D10B, TBC1D13, TBKBP1, TMEM94, TRIM62, TRIM8, TSC2, TTYH3, ULK1, WDTC1, WIZ, ZBTB45, ZDHHC8, ZMIZ1, ZMIZ2, ZMYM3, ZNF213, ZNF319, ZNF362, ZNF777, ZNF865,
ZSWIM9
